# GO0048566 embryonic digestive tract development

Organism: Mus musculus
Source: miEAA, miRWalk GO mature

microRNAs (5):
mmu-miR-124-3p mmu-miR-150-5p mmu-miR-155-5p mmu-miR-26a-5p mmu-miR-31-5p
